Organism: Mus musculus
Source: Gene Ontology annotations
Aspect: molecular function
Evidence codes: IBA biological aspect of ancestor; IEA electronic annotation; IMP mutant phenotype; ISO sequence orthology

Genes annotated directly (1):
- Dhps: enables, IMP PMID:8697449; IEA; ISO; IBA

GO term: deoxyhypusine synthase activity
Catalysis of the reaction: [eIF5A-precursor]-lysine + spermidine = [eIF5A-precursor]-deoxyhypusine + propane-1,3-diamine. Four sub-reactions have been identified,in which the intermediates remain tightly associated with the enzyme: spermidine + NAD+ = dehydrospermidine + NADH; dehydrospermidine + [enzyme]-lysine = N-(4-aminobutylidene)-[enzyme]-lysine + propane-1,3-diamine; N-(4-aminobutylidene)-[enzyme]-lysine + [eIF5A-precursor]-lysine = N-(4-aminobutylidene)-[eIF5A-precursor]-lysine + [enzyme]-lysine; N-(4-aminobutylidene)-[eIF5A-precursor]-lysine + NADH + H+ = [eIF5A-precursor]-deoxyhypusine + NAD+.
Identifier: GO:0034038
Parent terms: is a transferase activity, transferring alkyl or aryl (other than methyl) groups
